Organism: Homo sapiens
Source: Harmonizome dataset GO Biological Process Annotations 2023
Set type: biological process
Association: gene-biological process associations from curated gene annotations
Measurement: association by literature curation

Genes (16):
RIPK3, JAK3, TNFSF14, PPP2R3C, LGALS2, FAS, NCKAP1L, FADD, ZC3H8, AIM2, GPR15LG, FOXP3, AKT1, PPP2CA, PMAIP1, PPP2R1A

Gene list: T cell homeostasis
The process of regulating the proliferation and elimination of T cells such that the total number of T cells within a whole or part of an organism is stable over time in the absence of an outside stimulus. (Gene Ontology, GO_0043029)
Link: http://amigo.geneontology.org/amigo/term/GO_0043029
